Organism: Homo sapiens
Source: Enrichr library Rummagene kinases
Set type: gene sets mined from supplementary tables of open-access papers
Resource: https://rummagene.com/

Genes (88):
G0S2, KPNB1, PDP1, GPAM, RB1, FBXW7, LDLR, AVPR1A, MLXIPL, TM6SF2, PPP4R3B, PPP2R5A, PNPLA2, WNT4, PDK2, ANGPTL8, PSAP, PRKD1, UGT1A9, ABHD6, PDGFRA, MBTPS2, GAL, PRKAA2, FADS1,
PDGFA, DISP3, PRKAG2, UGT1A7, UGT1A8, PDPR, ME1, NFYA, INSIG2, NFE2L1, RBL2, RBL1, RAN, PPARA, TIPE3, ACOX1, APPL2, PIK3CG, PDP2, PDK1, PPARD, AMBRA1, PRKAA1, MVD, NFKB1,
ASAH1, LEP, ABHD5, GOLM1, PDK4, ABCB4, PTGS2, LSR, SMPD3, LAMTOR1, PTK2, MED1, PROX1, PRKAB2, UGT1A1, AVP, LYN, LSS, PDGFB, TRIB3, PPARG, NFYB, BBS4, MVK, PDK3,
ANGPTL4, ATP1A1, POR, NFYC, PIK3R2, UGT1A10, PRKCD, MID1IP1, PIK3R1, PDGFRB, ADIPOR1, NPAS2, PLIN5

Gene list: PMC8351524-CTM2-11-e522-s024.docx-0-KIT KIT
Study: PMC8351524
